# SIGMAR1

Organism: Homo sapiens
Source: Harmonizome dataset Pathway Commons Protein-Protein Interactions
Set type: interacting protein
Association: protein-protein associations from low-throughput or high-throughput protein-protein interaction data
Measurement: association by data aggregation

sigma non-opioid intracellular receptor 1. This gene encodes a receptor protein that interacts with a variety of psychotomimetic drugs, including cocaine and amphetamines. The receptor is believed to play an important role in the cellular functions of various tissues associated with the endocrine, immune, and nervous systems. As indicated by its previous name, opioid receptor sigma 1 (OPRS1), the product of this gene was erroneously thought to function as an opioid receptor; it is now thought to be a non-opioid receptor. Mutations in this gene has been associated with juvenile amyotrophic lateral sclerosis 16. Alternative splicing of this gene results in transcript variants encoding distinct isoforms. [provided by RefSeq, Aug 2013] (NCBI Entrez Gene Database, 10280)

Genes (723):
ABCD3, ABI1, ABR, ACAP2, ACOT11, ACSF2, ACTN4, ADAM10, ADRM1, AFG3L2, AGK, AHNAK, AIDA, AKT1S1, ANAPC7, ANK2, ANKFY1, ANKRD11, ANXA1, ANXA11, ANXA2, ANXA3, ANXA4, ANXA5, ANXA6,
ANXA7, ANXA9, AP1G1, AP1M2, AP1S1, AP2A1, AP2A2, AP2B1, AP2M1, AP3B1, AP3D1, AP3M1, AP3S1, APPL2, ARAF, ARAP1, ARAP3, ARCN1, ARF1, ARF4, ARF6, ARFGEF1, ARFGEF2, ARFRP1, ARHGAP1,
ARHGAP17, ARHGAP18, ARHGAP35, ARHGAP8, ARHGEF1, ARHGEF10L, ARHGEF2, ARHGEF26, ARL1, ARL15, ARL2, ARL5A, ARL6IP1, ARL8A, ARL8B, ASAH1, ASPSCR1, ATG3, ATG5, ATG7, ATM, ATP6V0C, ATP6V0D1, ATP6V1A, ATP6V1B2,
ATP6V1C1, ATP6V1C2, ATP6V1D, ATP6V1E1, ATP6V1G1, ATP6V1H, ATR, AUP1, BAIAP2, BAZ1A, BAZ1B, BCAP29, BCAP31, BCCIP, BET1, BIN1, BLOC1S1, BLOC1S2, BLOC1S4, BLOC1S5, BLOC1S6, BNIP1, CAB39, CACYBP, CADPS2,
CALM1, CALR, CANX, CASK, CCDC47, CCDC50, CCND1, CDC23, CDC42, CDC42BPB, CDC42BPG, CDC42SE2, CDC5L, CDIPT, CDK1, CDK11A, CDK4, CDK5, CENPV, CFL1, CFTR, CHD3, CHD4, CHEK1, CHMP1A,
CHMP1B, CHMP2A, CHMP5, CHMP6, CHP1, CIB1, CISD2, CKAP5, CLASP2, CLCN7, CLN3, CLN5, CLPB, CLTA, CLTC, CNN2, CNPY3, COG3, COG4, COG5, COMMD3, COPB1, COPB2, COPE, COPG1,
COPZ1, COX15, CPLX1, CPNE1, CPNE3, CSNK1A1, CSNK1D, CSNK2A2, CTNNB1, CTNND1, CTSA, CUX1, CYC1, DCTN2, DCTN3, DDX20, DGKK, DGKQ, DIAPH1, DIDO1, DNM1L, DNM2, DNMBP, DOCK1, DOCK5,
DOCK6, DOP1B, DST, DTNBP1, DUSP3, DYNC1H1, DYNC1I2, DYNC1LI1, DYNC1LI2, DYNLL1, DYNLRB1, ECPAS, ECSIT, EGFR, EHD1, EHD4, EIF2B1, EIF2B2, EIF2B3, EIF2B4, EIF2B5, EIF2D, ELMO3, EPB41L2, EPB41L5,
EPHA2, EPHB2, EPS8, EPS8L2, EPS8L3, ERBB3, ERBIN, ERGIC1, ERGIC2, ERGIC3, ERLIN1, ERLIN2, ESYT2, EXOC1, EXOC2, EXOC3, EXOC4, EXOC5, EXOC6, EXOC7, EXOC8, EXPH5, FANCI, FERMT1, FGD3,
FGD4, FIG4, FLII, FLNB, FLOT1, FNBP1L, FRMPD3, GAA, GADD45GIP1, GALC, GANAB, GAPVD1, GBA1, GBF1, GCN1, GDI2, GEMIN4, GIGYF2, GLYR1, GM2A, GNA11, GNAI1, GNAI2, GNAI3, GNAQ,
GNAS, GNB1, GOLGA7, GOLIM4, GOLPH3, GOLPH3L, GOLT1B, GOPC, GOSR1, GOSR2, GPRC5A, GRB2, GRIPAP1, GRTP1, GSK3B, GTPBP1, HAUS1, HAUS3, HAX1, HCFC1, HGS, HIP1, HIP1R, HLA-B, HLA-C,
HOOK1, HOOK2, HSD17B12, HSPA1B, HTT, ILK, ILKAP, IMMT, IPCEF1, IQGAP1, IQGAP2, IQGAP3, IRAK1, IRF9, IST1, ITPK1, ITPR3, JAK1, KHDRBS1, KIF11, KIF1A, KIF20B, KIF2A, KIF4A, KIF5B,
KIFC1, KLC1, KLC2, KLC4, KNTC1, LAMP1, LAMP2, LAMTOR3, LANCL1, LEMD3, LGMN, LGR5, LIN7C, LMO7, LRBA, LRCH4, LRP10, LSG1, LYN, MAD2L1, MAP1S, MAP2K2, MAP2K3, MAP2K4, MAPK1,
MAPK13, MAPK14, MAPK3, MAPK7, MAPK8, MAPK8IP3, MAPKAPK2, MAPKAPK3, MAPRE1, MARK2, MAX, MCM2, MOB1B, MON2, MOSPD2, MTOR, MVB12A, MVP, MYC, MYH9, MYO6, MYO7B, MYOF, NAAA, NAGLU,
NAPA, NAPG, NCAPG, NCSTN, NEDD1, NEK6, NEK9, NEU1, NF1, NF2, NIBAN2, NKIRAS2, NPEPPS, NRAS, NRBP1, NSF, NSMCE3, NUDC, NUP205, NUP50, NUP93, OSBP, OSBPL10, OSBPL11, OSBPL3,
OSBPL8, OXSR1, PACSIN2, PCTP, PCYOX1, PDCD4, PDCD6, PDCD6IP, PDS5A, PDS5B, PDZD11, PDZD8, PGAM5, PHB1, PHB2, PHLDA2, PHLDA3, PICK1, PIK3C2B, PIK3R1, PIK3R4, PIN1, PITPNA, PITPNB, PITPNM1,
PKN2, PLA2G4A, PLA2G4B, PLEC, PLEK2, PLEKHA1, PLEKHA2, PLEKHA5, PLEKHA7, PLEKHF2, PLEKHG3, PLEKHH1, PLIN3, PLS1, PMF1, PPM1A, PPM1B, PPP1CA, PPP1CB, PPP1R7, PPP1R9B, PPP2CA, PPP2R1B, PPP2R2A, PPP4R3A,
PPP5C, PPT1, PRAF2, PRKAA1, PRKAB1, PRKAG1, PRKAR2A, PRKCD, PRKDC, PSAP, PSEN1, PTK2, PTK2B, PTP4A1, PTPN1, PTPN6, PTPN9, RAB10, RAB11B, RAB13, RAB14, RAB17, RAB18, RAB19, RAB1A,
RAB1B, RAB20, RAB21, RAB23, RAB25, RAB2A, RAB33B, RAB35, RAB3GAP1, RAB3GAP2, RAB43, RAB5A, RAB5B, RAB5C, RAB6A, RAB7A, RAB8A, RAB9A, RABAC1, RABEP1, RABL2A, RABL3, RABL6, RAC1, RACGAP1,
RACK1, RALA, RALB, RAN, RANBP1, RANBP17, RANGAP1, RAP1A, RAP1GDS1, RAP2B, RAPGEF4, RASL11A, RB1, RBX1, REPS1, RHEB, RHOA, RHOF, RHOG, RHOT1, RHOT2, RIC8A, RIF1, RIMS1, RIN1,
RINT1, RMND1, ROCK1, RPN2, RPS6KA1, RPS6KA3, RPS6KA4, RPS6KA5, RRAS, RRAS2, RSF1, RSU1, RTN3, RUFY1, SACM1L, SAR1A, SCAMP1, SCAMP2, SCAMP3, SCAMP4, SCARB2, SCFD1, SCFD2, SCP2, SCYL1,
SDF4, SEC22B, SEC23A, SEC31A, SEC61A1, SEC61A2, SEC61B, SEC61G, SEL1L, SELENBP1, SEPTIN10, SEPTIN11, SEPTIN14, SEPTIN2, SEPTIN7, SEPTIN8, SEPTIN9, SFT2D2, SFT2D3, SFXN4, SGK3, SH2D3A, SH3BP1, SH3GL2, SH3GLB1,
SH3GLB2, SHB, SHD, SKP1, SLC25A10, SLC25A11, SLC25A22, SLC25A33, SLC30A9, SMAD2, SMAD4, SMC1A, SMC2, SMC3, SMC4, SNAP23, SNAP29, SNAPIN, SNF8, SNPH, SNTB2, SNX1, SNX12, SNX13, SNX14,
SNX15, SNX17, SNX2, SNX27, SNX3, SNX4, SNX5, SNX6, SNX7, SNX8, SNX9, SPC25, SPECC1L, SPTBN1, STAG1, STAM, STAMBPL1, STARD10, STARD5, STARD7, STAT1, STAT3, STAT5A, STAT5B, STAT6,
STEAP3, STK38, STK39, STOML2, STX12, STX16, STX17, STX18, STX3, STX4, STX5, STX7, STXBP2, STXBP3, SWAP70, SYK, SYNE2, SYNJ2BP, TAF1, TAGLN2, TAOK1, TAOK3, TAP1, TAP2, TBC1D1,
TBC1D10B, TBC1D15, TBC1D17, TBC1D4, TBC1D9B, TEC, TELO2, TFRC, TGFBRAP1, TJP1, TJP2, TLN1, TLN2, TM9SF1, TMED1, TMED10, TNFAIP8, TNK1, TOM1, TP53BP2, TPX2, TRAPPC3, TRAPPC4, TRAPPC5, TRIM24,
TRIM28, TRIP13, TRRAP, TSC1, TSG101, TTC19, TTI1, TUBGCP2, TXLNA, TXLNG, UBC, UCHL3, UHRF1, ULK3, UNC45A, UNC93B1, URGCP, USE1, USH1C, USO1, USP8, USP9X, VAC14, VAMP3, VAMP7,
VAMP8, VAPA, VAPB, VASP, VAV2, VDAC2, VIPAS39, VPS11, VPS16, VPS18, VPS25, VPS26A, VPS28, VPS29, VPS33A, VPS33B, VPS35, VPS36, VPS37B, VPS39, VPS45, VPS4A, VPS4B, VPS51, VPS52,
VRK1, VTA1, VTI1A, WASF2, WASH2P, WASHC2A, WASHC4, WASHC5, WASL, WDFY1, WDFY3, WLS, XPO1, XPO4, XPO7, XPOT, YIF1A, YKT6, ZFPL1, ZFYVE1, ZW10, ZWILCH, ZWINT

Link: http://www.ncbi.nlm.nih.gov/gene/10280
